Phenotype: dilated gallbladder
Species: Mus musculus
Database: Mouse Genome Informatics, Mammalian Phenotype annotations of single-gene genotypes
Description: abnormal distention of the gall bladder due to accumulation of fluid or bile
Identifier: MP:0009343
Synonyms: cholecyst dilation; dilated gall bladder; dilated gall bladders; dilated gallbladders; distended gall bladder; gall bladder dilation
Parent terms: is a abnormal gallbladder morphology

Genes whose perturbation gives this phenotype (6):
- Chuk (conserved helix-loop-helix ubiquitous kinase): Chuk<tm1Ver>/Chuk<tm1Ver> PMID:10346820
- Thbs1 (thrombospondin 1): Thbs1<tm1Hyn>/Thbs1<tm1Hyn> PMID:9657149
- Bicc1 (BicC family RNA binding protein 1): Bicc1<jcpk-bpk>/Bicc1<jcpk-bpk> PMID:8887273; Bicc1<jcpk>/Bicc1<jcpk-bpk> PMID:8887273
- Gucy1b1 (guanylate cyclase 1, soluble, beta 1): Gucy1b1<tm1.1Frb>/Gucy1b1<tm1.1Frb> PMID:17452643
- Cftr (CF transmembrane conductance regulator): Cftr<tm1Unc>/Cftr<tm1Unc> PMID:1380723
- Arl3 (ADP-ribosylation factor-like 3): Arl3<Gt(OST263303)Lex>/Arl3<Gt(OST263303)Lex> PMID:16565502
